SUMOylation of intracellular receptors
Homo sapiens, miEAA, miRPathDB Reactome mature

microRNAs (18):
- hsa-miR-22-3p
- hsa-miR-130b-3p
- hsa-miR-1263
- hsa-miR-135a-5p
- hsa-miR-206
- hsa-miR-1203
- hsa-miR-3171
- hsa-miR-6766-5p
- hsa-miR-9-3p
- hsa-miR-6757-5p
- hsa-miR-138-5p
- hsa-miR-6756-5p
- hsa-miR-130a-3p
- hsa-miR-4707-3p
- hsa-miR-1179
- hsa-miR-18a-5p
- hsa-miR-19a-3p
- hsa-miR-2054
